Factor: SIRT1 (sirtuin 1) (part 3 of 4)
Species: Homo sapiens
Database: GTRD 20.06
Method: at least one ChIP-seq meta-cluster of the factor in the promoter, -1000 to +100 bp from the transcription start site

Bound genes, continued:
MGAT5, PGAM2, GPHA2, PNKP, MAP2K3, AC011747.2, LINC02763, MT-TF, DUSP29, ENSG00000283310, UCHL5, BOLA3, ACTG1, POLR2H, PRAMENP, ELAVL3, LINC00951, ENSG00000211673, OR10H1, ANKMY1, BCAS4, ENSG00000197099, FIGNL2-DT, ADAMTSL2, ARID3B,
CSNK2A2, FZD4, UVRAG, AL121992.2, ENSG00000279011, GUCY2D, RNU6-160P, NAPRT, KNDC1, ENSG00000265179, GTF2E1, TNS2-AS1, ENSG00000241777, ATXN7L3, BHLHE22-AS1, ALDH3B1, ZFPM2, LINC02247, USP3, RNU6-1083P, TPPP2, PSD, AC116021.1, SPATA12, LINC01410,
HNRNPDL, MTCO1P3, CDK8P1, ENSG00000273004, DOC2A, VCF1, AC079031.1, ACAA1, SPAG5, AC113418.1, NR1H2, LMO1, FAM124A, SMG7, MAPKAPK2, MIR493, INKA2-AS1, GNB1, SMYD3, SDR39U1, SGCE, DPP6, SLC38A10, ENSG00000253981, MEIS3,
SDHD, MAPK10, FCN3, TRAF3IP3, MAN2A2, AL591686.1, ACTL6B, LINC01854, CERS5, UBE2F, NCKAP5L, CYTL1, ZNF548, ZBTB40, FBRSL1, PDE4B, ABCB8, ERFL, IGSF1, GALNT6, NCAN, UTP6, RNF222, MESP2, NLRP14,
BANP, PPP1R12C, TTC41P, SLC2A10, AC243547.2, ITGAM, UCK2, HOGA1, ABCC8, MYADML, MT-TW, RMDN1, ENSG00000271134, TFDP1, PHAF1, ENSG00000230026, MIR6823, AP000785.1, ENSG00000233929, ZNF546, MUC13, ENSG00000224441, HSD17B14, COL1A1, RPS6KB2,
NEUROD1, MEG3, ENSG00000230866, CAMKK2, C19orf53, POP4, MYH16, NEK1, SLC26A4, AC009961.1, PRSS22, STRIP2, AC008875.1, CYP2S1, ACOX1, STN1, TOM1L1, GINS2, ZNHIT2, PLCB2, AL157373.2, THEM5, OSBPL5, OR6V1, CHAT,
B4GALNT3, CNDP2, B3GALNT1, ENSG00000185031, RALGAPA2, CRISPLD1, ENSG00000260005, PPP1R17, LOX, AFG3L2, GNMT, AL355075.4, PRKAR1A, LINC02090, FAM131B, MYL4, LCN2, GPR108, AKAP8P1, ENSG00000254749, FGF1, MIR4515, MIR1225, LINC01276, RNU5E-1,
TCF4, B3GALT5, GH2, LYZL4, ARHGAP29, SUCLG2, AC073257.2, LINC00628, RBM6, NAA30, ALG1L10P, AC119403.1, SPAG9, OPRD1, LINC02179, SNORA30, CIMIP2C, RABL6, TNF, PHKG2, TECR, ENSG00000245750, PNRC1, CACNA1E, SAMD14,
TRPV1, RAPGEFL1, FOXA3, LINC01152, PTP4A2, AL035427.1, NGEF, GARIN5A, ZFHX4, S100A15A, TPPP3, ENSG00000234928, CAPRIN1, TTBK2, TRIOBP, ANKRD13A, SEMA4B, PTPRA, ENSG00000279886, CEP128, LOC124903780, GNGT2, MIR4725, SYMPK, RRP8,
SACK1E, TMUB2, ACSM4, ENSG00000234261, TACC2, AC004241.4, ENSG00000214900, CALCOCO2, TNIP1, LETM2, LBX2, AC009148.1, TRIP10, PPP1R14B-AS1, LINC02076, GPR199P, LOC124902860, SCNN1A, NRXN1, PPHLN1, EXOC7, SNHG17, PRPH, KLK5, HNRNPUL1,
AC007405.2, PAK4, ENSG00000229090, GMNN, LOC101927793, ENSG00000280222, MISFA, IL7, ENSG00000231069, COPE, MIR499B, ZNF213-AS1, ENSG00000263482, AC026583.1, SEPTIN9, SIN3B, ENSG00000268266, ENSG00000280024, NWD2, G2E3, AC079447.1, FHL3, HCRT, SLC38A1, IMP4,
ATP10A, MIR381HG, TMEM79, TRAPPC5, SCARNA11, KCNAB3, TRBV4-1, C19orf47, GRIK3, INPP5A, APC2, S100A2, FSTL1, PDE6G, NOTCH3, MMP24OS, PLCB3, AC018558.1, AC129507.3, IGHD6-13, FKBP8, CRELD1, CFB, PHOX2A, EPS15L1,
AC022001.2, AGO2, TRIP6, PAG1, WEE2-AS1, PABPC1L, AC078776.1, DGAT2-DT, FMC1-LUC7L2, KLHL25, DMAC2, CTDSPL2, LINC02033, NGFR, WAS, ENSG00000251234, FBF1, FTO, POU2F3, LINC03042, AC011445.1, AL157371.1, USP19, BRIP1, TMEM106A,
UBALD1, MT-TC, KHDC3L, ENSG00000240875, SPCS1, AIP, VIPR1, LHPP, ENSG00000124593, RBMS3, ISLR2-AS1, DIPK2A, RN7SKP175, NR1I2, ADORA2A-AS1, AHRR, ZNF414, ENSG00000236930, RBPMS2, NIT1, ENSG00000258086, LCN15, LARP1, FGFR3P2, APOBEC3G,
AP2S1, KAZALD1, LINC00365, PTK2, AC087501.2, KHDC4, AL389885.1, IGDCC4, CPA1, ANKK1, GET1, TUBA3C, ENSG00000227203, MATN4, ENSG00000249240, CD44, AL592146.1, ENSG00000281937, ENSG00000226074, IP6K2, SEPTIN6, AC034198.2, ENSG00000267750, AL645941.3, ENSG00000280309,
GPBP1, FAM204CP, ERCC2, HIC1, MIR6071, PILRB, STIM2, TUBB2BP1, PNMA2, AL109945.1, PFKFB4, PABPC4, ENSG00000267148, LRRC36, SLC35H1, SNAP47, UTP4, HCRTR1, HAX1, ARHGAP33, ASPSCR1, PHC2, MIR1260A, ARHGEF15, UBE2C,
KRTAP3-1, FBXO41, MAFG, AMHR2, MRGPRG-AS1, TTC9, RNU6-905P, LCN12, AC010542.2, SLC22A23, MIR4293, AL157414.1, PLEKHG4, IGHD1-20, ENSG00000279584, RNA5SP77, CYP2A6, NEFM, JMJD7, MRPL11, CLDN14, DOP1B, KDM1B, SPATA20, KLK6,
MLXIPL, CMTM5, PDIA2, HCG20, TRIP13, MT-CO3, ENSG00000213153, CC2D2B, CDIPTOSP, RBCK1, NPTXR, RHOBTB3, SLC39A3, FIZ1, ABCC11, EPAS1, DYNC2I1, SPMAP2, ENSG00000221961, ENSG00000278999, FDFT1, WSCD2, BABAM1, ENSG00000279162, ENSG00000268061,
AC006076.1, FAM86B3P, ARID5A, POU2AF1, CES3, PSORS1C2, ENHO, MIR933, NOS1AP, LOC390332, TTC39C, PRPF39-DT, DOC2B, MIR5589, PCBP1-AS1, ZSWIM4, AGPAT4-IT1, OSCAR, MIR122HG, TMEM200A, TMOD1, TERB1, MIR4296, ZCRB1, ENSG00000279936,
TPRG1, HOXB1, LRP8, ZBTB34, GABRA4, TNK2, KRTAP5-AS1, ERP29, ASS1, TEX52, ENSG00000272524, ENSG00000267059, WBP11P1, NPTX1, LOC124902108, GSDMA, ENSG00000254100, SH3BP1, NAPSB, MAPK15, MXI1, PRAM1, SACK1F, HMGB2, GLB1L,
SERPINF1, ENSG00000273291, TRAF3, PTOV1-AS1, SMC4P1, LOC101929494, ALDH3A1, VSTM2L, ARHGEF9, TESMIN, RPTOR, CTF1, LOC107984948, LINC02292, ENSG00000234169, RNU6-180P, SLC35F2, HNF1A, BTN2A3P, IGHV5-51, PLOD3, AC091736.1, KIAA1191P2, KLHL6, SRD5A3-AS1,
MRTFB, TSPAN31, RN7SKP155, H3C11, DGKD, IGLV3-22, HLF, MYC, AL390778.2, TXNDC5, LOC124905040, ZNF655, SYNPO2L-AS1, ENSG00000260706, CSF1R, ST20-MTHFS, IGBP1, AC132872.2, DCAF6, MCM7, ARRB1, AL137027.1, ENSG00000219487, CSNK1D, ZMYND11,
PIK3AP1, SRCAP, CPVL, ERICH5, HDAC2, RNU6-470P, CLIP3, APOBEC3F, ZBTB7B, IGFBP1, PCSK6, ENSG00000230444, PEG10, GALT, GP5, AL136526.1, ENSG00000256343, EOLA2-DT, ENSG00000224155, KCNK3, TK2, SLC16A5, YIF1A, PITX2, MIR6068,
LINC02016, SFI1, PIK3CA-DT, LOC105370670, SGCA, USP24, FBLN1, MT-TP, CFAP144, MPHOSPH10, CCNT1, AC094104.1, UNG, MPL, IL12A, ERN2, ENSG00000265916, CCDC184, DNAJB11, AL583810.1, ILK, KPNA2, CAMK2B, ACE, MYOG,
MED25, LRRC3, MUC5B, ENSG00000271547, AC008738.3, EXTL2, ENSG00000169084, AC026191.1, AC068898.2, CACNA1G-AS1, FHAD1, MT-TA, ENSG00000280139, MRPS9, CPNE7, MAFG-AS1, TMEM123, ENSG00000235042, LOC105370103, UBE2Q1-AS1, MRPS18A, LOC110467523, ENSG00000242797, SH3BP5L, CDKN1C,
ZDHHC19, ENSG00000259050, ARMH1, APOC1P1, FHIP1B, SIPA1, SCG3, KCNS3, ENSG00000228968, FSTL5, ROCK1P1, IGHD2-15, FUBP3, LINC02307, MIR219A2HG, C1orf210, CDIPT, CHRM1, PDE4A, NFATC4, MBD1, BRSK2, MOB2, COPB2-DT, YPEL2,
KCNJ15, FAM131C2P, PROCR, AC010997.5, MTCYBP18, POLR3D, RNPEP, RAE1, TOP1MT, RAP1GDS1, MIR6735, SLC45A1, ODF4, CBLN3, SEC63, TLK1, GJC1, PRPSAP2, SERPING1, GDF6, SETD2, MTMR12, DERL3, MIR3180-5, ZFP36L1,
CXCR1, AL139130.1, CARD9, SLC6A17, ENSG00000224727, RNA5SP413, FLII, SNORA80C, AC093496.1, PRRC2A, ZNF775, ENSG00000268364, ABLIM2, AC018685.2, ENSG00000254610, CHRNB1, HIGD2AP1, WDR45B, ISOC2, ENSG00000271880, TFAP2C, SUN1, MSANTD4, ITGB3BP, SNCA,
AGXT, AC100786.2, LOC105371773, DTL, GABRP, BEAN1-AS1, VPS53, AC009403.2, AC074050.3, AC008632.1, GABRR2, BDH1, DET1, FSIP2, SPNS1, IFT172, COL27A1, MIR1302-7, LOC102723971, RAB30-DT, ENSG00000257433, NEDD4L, ENSG00000279353, ENSG00000229334, ENSG00000259421,
C17orf107, NSL1, CHRNA4, LMTK2, LETMD1, SNORD12C, AC012560.1, TLCD3A, DYNC1LI1, CD58, NEUROD2, FBLIM1, ENSG00000262481, AL513327.1, RPL31P14, ITK, FTSJ1, ENSG00000257649, EOLA1-DT, AOX1, LINC01721, ENSG00000283368, BTBD16, PDLIM7, PLA2G4B,
KRTAP8-1, ENSG00000280281, EBNA1BP2, THADA, ASIC2, MAMLD1, ENSG00000223282, SLC6A13, LINC02386, TMEM125, ENSG00000253865, ENSG00000225746, FLACC1, COL9A3, RND3, SLC44A4, NPM1, MRPS27, HSBP1, SUV39H1, WHR1, RPUSD3, AGAP1, SLC36A3, MIR1276,
RAPSN, PDK2, LINC01016, MIR4254, MEGF11, AC061709.2, TAGLN2, DNAAF19, CTSH, LOC102723305, EME2, CCSER1, SLC22A5, ENSG00000253720, ENSG00000227198, SMIM29-AS1, SNORD118, SLC4A3, MAP4K4, MIR4671, GNA11, CACUL1, YPEL4, ENSG00000256984, C20orf204,
ENSG00000224769, YWHAB, PIWIL1, FAM9A, QARS1, GAST, PRPF8, ADAMTSL5, LINC03036, ARHGEF10, FRMD1, AC087623.1, TUT1, AC009505.1, ENSG00000259579, AL161793.1, KRTAP12-5P, AL031651.2, R3HCC1, LRCH2, ATP2C2, ENSG00000235319, SUPT4H1, SIL1, TMC8,
AC013726.1, DZANK1, MMP14, GMCL1, AC058791.1, RIMBP3, UBXN6, RNA5SP357, LOC105370802, PIGZ, C3, SNPH, PROK2, CSNK1G2, ESRRB, RAB2B, CCDC57, INTS1, AQP2, MST1R, MIR150, MOGAT2, SCG5, AP007216.2, LRWD1,
FAXC, CDC25B, SNORD37, IGHD2-8, SERPINC1, SYCE3, PIP5K1A, INSR, MELK, GNAQ, SMIM36, ENSG00000250770, PLA2G2E, ENSG00000264070, LINC00877, PROM2, HCFC1, TNRC18, ENSG00000253913, SLC5A10, ENSG00000278952, COL17A1, PPAN, ISG20, DNAJC6,
CD82, DLK1, SYNPO, DCLRE1B, ARHGAP45, TMEM87B, LOC102723566, ABHD6, ZNF282, TULP3, LINC01567, LUC7L3, GOLGA2P5, ENSG00000276873, EPPK1, SNORD115-5, PDE4D, GAS2L1, ENSG00000260413, CD37, TUBA1B, ANKRD46, PIPOX, TP53TG1, AL161938.1,
S100P, LINC02352, SEMA3F-AS1, ENSG00000253546, MIR6804, ENSG00000279123, ENSG00000235069, LOC124908064, AL603839.1, ENSG00000236969, RNF40, POLR3K, ANKHD1-DT, ENSG00000227842, SEC13, IGF2R, CDIP1, NIPAL2, PPP4R4, ENSG00000225275, AC087392.3, SMPD1, ENSG00000237054, AC007384.1, GTF3C1,
ENSG00000188185, KRTAP12-3, C1orf21, ENSG00000267827, AL583722.3, STX4, MADCAM1, AL022313.3, KIF1A, CHADL, EFCAB7, CEACAMP1, AL137078.1, ENSG00000260451, STAT1, ENSG00000216676, ANKRD33, CREB3, B4GALT3, ENSG00000275645, ZCCHC4, ZNF395, ENSG00000226987, AC009088.2, LINC01682,
LINC02168, UBE2M, MMP25, LMNTD1, ENSG00000279382, CCDC120, TBCCD1, AC087289.5, TRIM44, ENSG00000234353, ENSG00000272734, SH3PXD2A, ENSG00000234107, ZMAT4, TPSP2, PCDHB3, MRTFA, CDH4-AS1, ENSG00000261471, AC125421.2, ENSG00000259047, PIK3R3, PEAR1, IFT27, USP21,
AC244100.4, RPS10, IGHD3-9, AC026368.1, SNAP25-AS1, SERP1, GATA2, MIR381, ATP2B2, RNA5SP425, MICAL2, FAM187B, PHF2, GLI4, RNA5SP196, AP000941.1, RPL23AP71, H3P17, ENSG00000279031, ZNF699, PDE11A, MSI1, PEX2, UNC79, SH2D5,
ENSG00000267623, CBX8, PPP2R5D, ENSG00000267490, PACS2, EHMT1, ENSG00000226024, LINC00028, H3P19, LOC100419092, IGF1R, ZNF568, SPOCK2, ERMARD, KCNC1, ENSG00000262008, THOC5, EIF2AK4, VPS51, LINC01837, TTC39A, EPB41L1, ZNF780A, DNAJB8, LILRB3,
NCMAP, LOC105370600, EPHA5-AS1, PIGQ, ENSG00000242001, LINC01149, LIME1, EHMT2, SENP8, LOC643381, COL4A1, PABIR2, BRCA2, POLE, SULF2, ENSG00000226032, NPW, RAB4B, ENSG00000215034, AC134312.3, ENSG00000242849, ZDHHC24, MIR3928, CELF4, KRT77,
ENSG00000262880, CNIH3, GON4L, AC008764.6, MS4A18, AC018553.1, GHDC, ENSG00000279122, ZNFX1, WDR83OS, LEPR, MINAR2, AL513542.1, MAP7, LINC02693, LINC02900, TLR9, SPATA31F1, AL157414.2, TEN1-CDK3, ENSG00000272273, GJA4, SEZ6, AC008737.1, Vault,
TDRKH-AS1, GALNT12, MTA1, SNAPC2, ZBTB43, AC002472.1, LMF1, AKAP9, KRT35, ASB16-AS1, LINC01254, THAP9, PTPRH, LOC100420336, ENSG00000278708, DTX4, RN7SKP113, ENSG00000261092, LOC124900433, ENSG00000255838, AL590560.2, DLG2, AC006064.1, ENSG00000232595, FOXO4,
CAD, TUBA4A, BRINP3-DT, LOC124904152, TMED6, UNK, TLX1, CLDN4, MIR22HG, CDX1, ENSG00000204188, SARM1, ENSG00000269095, FBXO32, BOD1L2, YJU2, ENSG00000278736, PSG2, MRPL53, AC137630.2, KCTD10, CPT1A, LOC105374971, SAMM50, IQCE,
LOC107984643, LOC105375875, AC020558.1, AL049541.2, PPCS, SERPINB8, UQCC3, ANKIB1, AC013436.1, LOC105373100, GIGYF1, VGF, KCNJ12, ENSG00000224361, ACTMAP, SCRT2, UBA7, SYDE1, IRF8, NSD2, GIT1, EIF4A1, RARRES2P10, ENSG00000223799, TBC1D8,
DHCR7-DT, SLCO5A1, PDLIM1, SOBP, ICAM5, EP400, SPATA41, PROC, ACY1, BRICD5, CACNA1D, DROSHA, CCR1, SH3PXD2A-AS1, DYNC1LI2, AL132796.2, ENSG00000279117, ACSL6, OLFM2, ENSG00000238164, KARS1, CECR2, MAP3K4, IREB2, SLC39A2,
CIDEB, AL080251.1, ENSG00000280180, MTND3P19, ENSG00000230526, CYP11B1, SEMA3F, DENND3, HTR1D, NAT8, RGS12, EVA1CP5, FUZ, ZNF850, ANKZF1, CRAT37, ENSG00000235785, LINC01648, MIR142HG, AC074044.1, TRIM47, ZNF616, AFF3, ATAT1, ENSG00000228750,
CYB5R2, LOC124904917, LINC01402, ZBTB48, ZBTB7C, PNLDC1, ZNF544, KLHL12, ABAT, MCM5, ELK3, SMCP, SELENOM, ENSG00000233402, MUC16, TM9SF4, MYOZ3, WDR81, EIF2A, AC096649.1, LINC01954, ANKRD7, ENSG00000270248, CAPZB, ZBTB41,
ECEL1, AL663074.1, GPSM3, MSI2-AS1, YIF1B, AC093523.1, LOC105369147, USP20, SNX9, REEP6, ENSG00000200783, ENSG00000269552, UPF1, WDCP, TFCP2L1, AGBL5, ATOSB, EXOSC4, AOC4P, PIK3CD-AS2, STRN4, MEIS1, TF, USP53, ZDHHC8BP,
BCKDHA, DHX36, GPRC5C, PM20D1, AL121829.2, AC113192.1, ANGPTL7, KRTAP10-9, DPP9-AS1, FOXF2-DT, AC122136.1, SLC51A, PLXND1, LDHB, EP400P1, MAEA, PCNT, DHH-AS1, PRPF40A, ALDH1L1, ENSG00000248409, PLPPR2, CLCN2, IFT122, PTPN18,
FMO9P, CACNA1C-IT2, ENSG00000272442, ENSG00000243766, TPBGL, LIPE, FBXO45, SPAG4, HPDL, AC018553.2, PVALB, ZNF57, FER1L4, APOC4, NUDT16L2P, ENSG00000269706, POLR2I, RPA1, ENSG00000277357, SPTBN4, GCC2, LINC01066, CCL16, ELP5, LOC105374943,
SLC2A5, TTF2, NFASC, ENSG00000249780, OBSCN, ARFGAP2, ENSG00000249189, GCNA, ENSG00000266445, PTCD2, LONP1, DDAH1, CYP4B1, PRKCZ, IRAK1BP1, RNA5SP432, ST8SIA1, COMP, C3orf86P, AC074099.1, PAX2, CRHR1, RFC1, EPS8L1, ENSG00000279677,
NOTCH4, CELF2-AS2, AC138761.4, AC127029.2, AREL1, MIR4284, AC008663.3, MOK, NOM1, ENSG00000235563, CALN1, ENSG00000224911, RNU7-26P, PMM1, SDCCAG8, CCNP, FRAT1, SYPL1, SLC37A4, CDHR5, ASCC2, CLCNKB, RNF123, MAGI2, DIXDC1,
CDK18, KLC4, CDH24, AC093248.1, KHNYN, ATP4B, ENSG00000269590, CNGB1, ENSG00000225742, BCL7B, PLP1, MARS1, LINC01778, MTCYBP19, ENSG00000282975, DENND1A, ZSWIM8, CISH, ENSG00000243744, AL049833.1, ENSG00000243016, SERINC4, VASP, AC005303.1, LDLR,
ASNS, FURIN, KLK8, PES1P1, LRRN1, MGAT5B, ENSG00000257883, ENSG00000273724, MYO7B, LOC100288123, ENSG00000283686, ZC2HC1C, CACNA1G, SMPD4P1, NUAK2, MPHOSPH9, AC021491.1, GABRG3, MIR6815, PKD1, COMMD4, C3P1, DISC1, GLYR1, ARID3C,
WDR19, AC006960.2, PAPPA, DTD1, RPL34P35, KASH5, TNS1, PGAP2, S100A13, LOC124903619, CDH22, ENSG00000277766, FIGN, PSEN1, RABGGTA, ARPIN, SLC2A9, PLXNB3, LRRC32, CUL9, URB1, ENSG00000280104, NUTM1, RPL36P6, ENSG00000256902,
INHBC, AC002401.3, PRKCSH, TRPV5, GNAT1, RAB17, RN7SKP17, CEP290, ENSG00000267389, DKK1, ENSG00000267383, ABHD2, TMEM201, ARMC9, MCL1, AC020910.5, AL008638.3, AC090409.2, ZNRF1, ENSG00000249738, PDE2A, HEG1, ENSG00000226804, GOT2P1, APOA2,
DPH5, TCF12, NACA, ENSG00000235790, ITGA5, MKNK1-AS1, ENSG00000279391, IGHD6-25, ENSG00000278144, JMJD4, PLEKHH1, TSSK5P, ENSG00000258653, MYD88, UNC45A, TRRAP, MIR548I2, HOXC9, CHST2, PELI3, AC025262.1, AC244100.2, TIMM17A, PNMA5, ENSG00000234457,
SLC37A2, ENSG00000242507, MIR1268A, LINC02889, AC027287.2, IRX2, ENSG00000187812, IPO9, U2AF1L4, PPP1R12A-AS1, PLIN5, AIFM2, IFT25, ARHGEF28, RAMAC, CYP27B1, ENSG00000226510, ENSG00000202360, ENSG00000259900, PTPA, MTHFR, IER3, POU6F1, LCN9, IGSF22,
MAGI2-AS3, AL645941.1, SLC7A10, ANKRD10, LDLRAD4-AS3, RAD23A, LOC124900270, PEX16, FTSJ3, FCRL1, CRABP2, ACTR6, HS3ST2, PCSK7, ATP5PF, ENSG00000279181, ESYT1, BTBD2, ZNF692, CNGA4, GATD1-DT, WDR48, GCKR, KLHL26, RNA5SP383,
CLCN6, FAM209A, RIMBP2, SLC6A16, TRBJ1-6, GDNF, NEDD8-MDP1, CEP89, C2CD2L, ADAMTS7, USP51, B4GALT1, RPL12P10, MIR146B, GCDH, ENSG00000266824, DGKB, HEXD, ABHD16A, ZNF324, MIR7-3, RAB25, KRTAP10-6, XPO6, DPY19L2P1,
MRPS31, BAHD1, NLGN2, EVL, AC106795.5, HIRA, NCAPD2, CCDC140, MTMR11, SYT5, LILRA1, CLUH, AL590714.1, ASCL1, ADAMTS2, SLC22A31, RNASEH2A, ENSG00000272145, MIR196A2, LOC100420254, ADD3-AS1, IL23A, DYNC1H1, CCDC88A, PKNOX2,
TMEM145, AC106872.9, TRPC6, ENSG00000186493, SNORD115-2, ENSG00000259205, RNF43, PEBP1, ENSG00000261582, ENSG00000272146, CMC1, PDE1B, RAD23B, ENSG00000276019, PDZRN3, AC008738.2, IZUMO4, C3orf70, ENSG00000267779, AGPAT1, ELFN2, CROT, MTERF2, GNAI2, ENSG00000279551,
GABARAP, COX17, CYGB, C5orf63, MLLT3, LOC105372710, INPP5B, KIFC3, SYTL1, SPA17, SRD5A2, TNNT1, KIF18B, ENSG00000262692, ENSG00000228917, ENSG00000252839, RNU6-195P, SF3B6, MIR4436A, TMEM109, ENSG00000272980, CXXC1, AC055736.1, TWIST1, ZDHHC18,
ENSG00000254616, NDST1, SIPA1L2, MIR9-3HG, SYNDIG1L, PLK2, DENND6B, FAM90A1, AL133216.1, JMJD7-PLA2G4B, OLAH, DOCK9, NAGK, ZNF789, ACOT11, LOC105370787, MLF1-DT, PAX8-AS1, CCL1, LOC101928965, DCST1-AS1, STRA6, AC022893.1, AC099524.1, AL160290.1,
DHFR, NSD3, ENSG00000277427, TET3, PITPNM1, AC068898.1, FBN1-DT, ENSG00000227262, TMEM120B, SEC23IP, DCXR, NECTIN1, ENSG00000271606, AMIGO3, AL161908.2, MIR190B, RNU6-643P, RHBDD2, CLDN25, SLC23A1, LOC122455340, TBL2, AC104836.1, AC022916.4, SPEG,
CCR10, AC027575.2, NUCLEOLIN, NEFL, THRA, HDAC5, LOC105376350, MGAT1, ACTN1, ENSG00000235044, BRD1, ZNF320, NCK2, KHK, NABP2, SETBP1-DT, CDH8, CHTF18, SNORD115-32, ENSG00000181222, RNA5SP388, SLC11A1, NME1P1, CCL14, RNU7-103P,
PARM1, CCDC122, MYH10, SEC23A, TNS2, TNNT2, GPRIN2, MT-RNR1, AC020922.4, TSHR, FNTB, ADRA2B, PYY, CGGBP1, MAP3K10, TEX14BP, ENSG00000228259, SIRPA, USP36, LINC01503, LHFPL2, AC127522.1, TMEM63B, HTR2A, SYN2,
KCNH7, CD27-AS1, ENSG00000237352, GEMIN6, ZNF444, HS2ST1, STAT4, PTPN13, AP003100.1, ENSG00000250644, PTK7, PRSS16, CARD10, FEV, RNU2-13P, LINC03125, INTS11, LYPD1, CCKBR, KRTAP5-6, C19orf33, ENSG00000258680, AC116447.1, KIAA1755, PPIAP20,
OGFR, E2F8, BCRP4, TRIM17, RNA5SP64, ALPG, MIR1249, ZNF503, CDV3, AC104534.1, TTYH2, ZNF135, RLBP1, CTTNBP2NL, FSTL3, AC012307.1, SLC25A45, AC010973.2, CEACAM7, MAGED1, SLC12A5-AS1, RIF1, TTLL4, LTBR, RNA5SP202,
FUT3, SCN4A, POLDIP3, ASPG, CCND1, ZNF500, KISS1R, AL353801.3, COPS6, LINC00898, RPL19P9, ATP5PBP1, OR2A7, USP1, SF3B3, UBE2D3, ADGRB1, ARSA, ENTPD6, DNAJC27-AS1, AC092718.4, ENSG00000273259, ENSG00000253125, ITGA4, RALY,
AC109322.1, FPR2, LINC00552, AC005695.2, POGLUT3, BCAR1, TFE3, ENSG00000262408, LINC02072, OR2M7, TMEM222, SMG7-AS1, EXD2, TBKBP1, C1QTNF12, TBX1, MSL2, MIR199B, B3GNT7, ENSG00000254860, GIGYF2, ENSG00000268758, CCDC190, RPS28, NCAM2,
KIF1B, CCL19, MAPK3, RNA5SP463, AC008808.2, NAB2, LINC03015, CDCA3, HSF4, EIF4EBP2, ZNF460, ANKRD20A5P, SGK2, AL139246.1, BUD31, ARMC6, ENSG00000250923, CARNMT1, ENSG00000271938, ZNHIT3, LRRC57, ENSG00000231207, TSPOAP1-AS1, ENSG00000271355, KCND1,
TMEM208, FAM87A, USB1, OGG1, LOC100422418, TRPC1, CSGALNACT1, MRPS6, AP000487.2, PTGES3L, RPL8P3, MB, RHOA, XG, TEKT2, ENSG00000239544, DDX60L, SMDT1, ENSG00000225400, C10orf67, COMT, RNA5SP146, SDAD1, ECI2-DT, NUP98,
AL117378.1, CCER2, ENSG00000231723, GPR68, ADCY3, BEGAIN, TRADD, CAV1, MYT1, SARNP, ZFHX2, AC100791.2, DKK3, KIF20A, COL6A1, JAK3, MCCC1, ENSG00000224093, RNU6-929P, AC004528.1, STX1A, CDT1, MAGEA11, TRPT1, CHRNB4,
COX20, ENSG00000257570, PTGFRN, LOC100420347, RN7SL653P, ZNF611, MAP3K3, TMEM105, UROD, ZDHHC13, ENSG00000227946, TAB1, NHLRC3, DAD1, ACTB, WLS, GABARAPL2, ENSG00000273750, MIR3170, ROBO4, AC137834.2, ATF2, AHNAK2, PLXNA2, DDX11,
MYH7B, AC018616.1, GID4, C18orf54, CYP46A1, COPG1, ENSG00000226875, AC114271.1, ENSG00000234775, NMUR1, BOC, TMEM217, CDH11, ENSG00000252870, TRAFD1, LACTBL1, EED, UQCRC2, ZNF668, SLC25A48, CREBBP, ATG9B, SLC33A1, LINC00639, TMEM130,
FGF3, AP003396.3, IL27RA, CLUHP3, OGDHL, ATP5F1A, ENSG00000233073, ENSG00000251187, ENSG00000170919, LMNA, XYLT2, GTSF1L, TRMT1, TOLLIP, BANF2, TXNL4B, ADD3, PLPPR4, ENTR1, HLA-J, SRCAP-AS1, SMIM24, COG2, RMDN3, AC087222.1,
VAMP1, ENSG00000271357, ENSG00000259867, DMAP1, GPT2, TBX4, MIR6795, CRAT, RBM23, RAPGEF1, SSX2IP, RASGRP2, AC023794.5, ENSG00000237154, CFAP99, PSG6, UBE2G2, RREB1, AAAS, FKBP11, ZNF710, EIF4E1B, FGF22, PDCL3P6, LINC01946,
SLC46A1, FP325330.2, ENSG00000267287, AC245036.5, BCR, ATP6V0E1, ENSG00000227953, HAP1, ZFYVE19, LYPLA2, ENSG00000223403, PAX5, PRSS33, GALNT7, TBCC, ENSG00000260340, DRC11, C2orf15, SIPA1L1, ZMYND12, SMIM12, RPL6, TWF2, TMEM256, CAP2P1,
LOC101929305, LPAR1, METRNL, AL080313.1, AVPR1B, TMEM176A, INPP5J, NRG2, SLC29A3, TRAF7, SEPTIN8, ENSG00000243038, TESK1, RAI2, LOC124902723, PACRG-AS2, CCL3, CLCN1, KLC3, TCEANC2, ENSG00000231585, GMPPA, TEN1, FBXO9, AC116348.1,
CASZ1, GRM3, ZCCHC24, ENSG00000242147, ATP8B2, GAS8-AS1, EHD2, TSGA10, TRAPPC12, MAD1L1, MAU2, LINC02275, CFAP95-DT, COLCA1, FMC1, TBC1D10A, SUGP2, PGF, AC068724.1, AC091182.2, RHEX, TUBA8, CLSTN2, NAT9, MICALL2,
GNL1, ENSG00000258973, TRCG1P, PHOSPHO1, MOBP, ERGIC3, MIR4514, ENSG00000255900, MIR4294, PLEKHJ1, YIPF3, ANO9, RPL32P1, CNOT7, TMC5-AS1, DDRGK1, PTH2, DPEP1, SEMA4A, SENP2, OSBPL10, TRAP1, PSG11, LAT2, SNX1,
ENSG00000274748, DACT3-AS1, WDR83, AC012513.1, AC084855.1, RPL4P3, AC009133.2, TBC1D10C, SBDS, GRTP1-AS1, ENSG00000271666, CD33, ENSG00000279300, RASGEF1A, LIMS2, CATSPER1, ZDHHC3, SEC14L1, MYL5, ENSG00000255441, ENSG00000263312, ENSG00000236124, NSG2, OSCP1, MDFI,
RELT, NECTIN4, BRK1P2, ANTXR2, NCF4-AS1, DDX41, MIR5088, GFOD2, ENSG00000227845, LARP4, AL133304.2, ZSCAN25, LZTS2, RALB, TUBD1, STUM, NPM2, LRRFIP1, ANAPC5, MIR6895, ENSG00000236420, UBAC1, CEL, RUBCNL, SEMA6C,
AC073283.1, MARVELD3, DARS2, BBS10, PRRT1, ENSG00000204121, CXXC5, NDUFV1, LY6E, NAP1L3, OR8B4, AC008982.2, INTS15, NAGPA, RNA5SP215, TAC3, AC007834.1, AL133240.1, RNY1, DNAJB4, NIP7, ENSG00000257718, ENSG00000228274, ENSG00000261832, CHCT1,
TRPM2, LYNX1, PER1, PAGE4P1, RNF103, RPL31P17, RECQL5, CBX1, TAPBPL, CDK12, PSMD3, C2orf76, URI1, FRMPD3, ENSG00000237347, TSKU, KLF13, MTCO3P46, ENSG00000231079, TLE2, ENSG00000243514, ENSG00000260908, AMFR, RSPH1-DT, MYCBPAP,
FOXN3, RALGPS1, CORO1A, MVD, AL031587.4, SEC24C, PSMB4, PNRC1-DT, PRPF19, IST1, APBB1, DNPH1, DHX34, HBS1L, HDGFL2, RIPK3, ABCB1, LYPD4, SLC25A36, NMRK1, SBSN, AL365330.1, ENSG00000279453, GALNT10, MROH5,
NUP210P1, OTOF, DDX43, CHGA, C10orf105, CDKN3, DNAL1, SLC39A1, RNA5SP415, RPS14, CTRL, PPIE, VPS13A, ENSG00000240759, ANKRD45, AP006621.2, ZNF142, CASC23, TCHP, ZNF750, GRINA, PHF11, PLCG1, LOC107984365, BLTP2,
ENSG00000274481, TMEM266-AS1, SLAMF9, MAN2C1, ITFG2, PRRX2-AS1, SIGLEC7, FZR1, RIN3, MYO5C, MVK, UBQLN4, KIAA1614-AS1, CTTN, ABTB3, CDK16, AC091062.1, ENSG00000277941, ETV5, ENSG00000229520, SHISA4, ENSG00000233806, AL355076.2, NLRC5, PPP1R10P1,
DMRT2, PCMTD1, SELL, KCNK7, KHDRBS3, TMEM8B, SLC7A6, DPYSL3, AC074135.1, AL136304.1, DNAJC19, ADGRL1-AS1, BBOF1, TMEM86A, ZNF460-AS1, NDUFS8, MTERF3, SLC25A42, PPEF2, COG8, RAPGEF3, RPH3A, SPACA3, POLG, TMEM132B,
RPL22, HMBS, BHLHA9, FANCA, AL117348.1, COLGALT1, FBN3, NOP53, ZNF574, SCAMP5, PCLAF, ERI3-IT1, GCC1, RN7SL192P, NCK1, TEX2, CHTOP, SCUBE1, ENSG00000279877, WDR37, BAG1, AL132855.1, ENSG00000227938, TROAP, ADAMTS7P3,
LINC00632, ENSG00000223313, SH3TC1, GMFG, LNCMB2, SLC9A8, TDRKH, ENSG00000248517, SMCO4, RNA5SP481, C1orf94, NKX6-3, UBE2G1, B4GALNT2, FGR, ENSG00000229401, ENSG00000270324, H2BC1, COASY, SRRT, G6PC2, AHCYL1, ENSG00000260411, DNMT3B, ZDHHC14,
AC012313.9, KCP, RAB41, AL031118.1, SAMD10, AC067817.1, MRPS2, ENSG00000261232, RN7SKP171, IQGAP1, HOTAIRM1, DAP3, ALG1L9P, DYRK1B, AC139149.1, HMG20B, MRGPRF-AS1, ENSG00000244313, OGFOD3, TLR12P, CLMN, WNT10A, CCDC121, ENSG00000243696, ATP1A3,
ENSG00000254879, ECM1, MYEOV, DCUN1D4, NCCRP1, FSTL4, AAMP, HDAC10, KCNF1, MRC2, ENSG00000252408, RNF151, ENSG00000251298, TNS3, ENSG00000234200, ASPHD2, ENSG00000235262, AC009159.1, NFYC, HSCB, GPRASP1, AC005544.1, CD300LF, SLC22A17, ZBTB37,
ARMC5, CC2D1B, LINC00051, MEX3C, ENSG00000259595, ACR, PPP2R5E, USP30, AC034245.1, PRICKLE3, MAPK8IP2, DNM1, AC074011.1, TSC22D1-AS1, UNC5B, TMEM161A, DDR1, IL16, DOK7, FAM86C1P, ENSG00000258754, STAC2, CELF2, AP4B1, AMER3
